# peptide cross-linking

Organism: Homo sapiens
Source: Gene Ontology annotations
Aspect: biological process
Evidence codes: IDA direct assay

The formation of a covalent cross-link between or within protein chains.

Genes annotated directly (11):
- EVPL (envoplakin): involved in, IDA PMID:10908733
- IVL (involucrin): involved in, IDA PMID:10908733
- CSTA (cystatin A): involved in, IDA PMID:10908733
- TGM3 (transglutaminase 3): involved in, IDA PMID:12679341; IDA PMID:24643
- DSP (desmoplakin): involved in, IDA PMID:10908733
- LORICRIN (loricrin cornified envelope precursor protein): involved in, IDA PMID:10908733
- F13A1 (coagulation factor XIII A chain): involved in, IDA PMID:27363989
- SPRR1A (small proline rich protein 1A): involved in, IDA PMID:10908733
- ANXA1 (annexin A1): involved in, IDA PMID:10908733
- COL3A1 (collagen type III alpha 1 chain): involved in, IDA PMID:16754721
- SPRR1B (small proline rich protein 1B): involved in, IDA PMID:10908733

Identifier: GO:0018149
Parent terms: is a protein modification process
Child terms with annotated genes: isopeptide cross-linking (1)
